Organism: Homo sapiens
Source: miEAA, miRTarBase mature

microRNAs (20):
hsa-miR-1-3p, hsa-miR-1304-3p, hsa-miR-1343-3p, hsa-miR-146a-5p, hsa-miR-216a-5p, hsa-miR-324-3p, hsa-miR-3605-3p, hsa-miR-448, hsa-miR-4772-3p, hsa-miR-5197-5p, hsa-miR-652-3p, hsa-miR-6722-5p, hsa-miR-6736-3p, hsa-miR-6742-3p, hsa-miR-6774-3p, hsa-miR-6783-3p, hsa-miR-6787-3p, hsa-miR-6852-5p, hsa-miR-6890-3p, hsa-miR-939-3p

microRNA set: KDM2B
